GO term: cellular homeostasis
Species: Xenopus laevis
Database: Gene Ontology annotations
Description: Any process involved in the maintenance of an internal steady state at the level of the cell.
Identifier: GO:0019725
Parent terms: is a homeostatic process
Child terms with annotated genes: cell volume homeostasis (6); ubiquitin recycling (3); cell redox homeostasis (5); intracellular chemical homeostasis (68)
Aspect: biological process
Evidence codes: IEA electronic annotation

Genes annotated directly (1):
- trim32.L (tripartite motif containing 32 L homeolog): acts upstream of or within, IEA

Further genes annotated to more specific terms (80):
fth1.2.L, ncoa4.L, ccdc47.S, slc7a11.L, hkdc1.S, fbxl5.L, atp2c1.L, letm1.S, app.L, ryr1.L, hk3.S, usf1.S, slc30a9.S, ireb2.L, smdt1.S, fxn.L, ldah.L, letm1.L, fth1.L, wnk3.S, slc30a7.S, ncoa4.S, fth1.S, nxnl1.L, clns1a.L,
sephs1.L, hkdc1.L, rgn.L, cd40.L, mcu.S, stim2.S, pik3r1.S, ube2s.S, slc30a5.S, foxo1.L, casr.S, hk1.L, foxk2.L, atp13a2.L, ube2c.L, pdzd8.S, sco2.S, clns1a.S, tfrc.L, ccdc47.L, atp1a1.L, bola2B.L, sephs1.S, tmco1.S, xpr1.L,
slc30a7.L, MGC76132.L, cd40.S, txnrd3.L, mcub.L, kcnk16.L, atp1b1.S, hk3.L, aqp4.L, tnfrsf11a.L, gcm2.S, cftr.L, slc30a5.L, fthi.S, gck.L, slc39a9.S, hamp2.L, tfrc.S, scara5.S, mcu.L, slc7a11.S, smdt1.L, gsr.L, slc39a9.L, XB5993457.S,
atp2c1.S, ube2s.L, ryr3.L, lrrc8e.L, mcub.S
